oculopharyngodistal myopathy 2
Danio rerio, Alliance of Genome Resources disease annotations

An oculopharyngodistal myopathy that is characterized by onset of distal muscle weakness, mainly of the lower limbs, and/or ophthalmoplegia in the second or third decades of life, and that has material basis in heterozygous trinucleotide repeat expansion (GGC(n)) in the 5-prime untranslated region (UTR) of the GIPC1 gene on chromosome 19p13.

Identifier: DOID:0081298
Synonyms: GIPC1-RELATED CONDITION; OPDM2
Parent terms: is a autosomal dominant disease; is a oculopharyngodistal myopathy
Evidence codes: IEA electronic annotation

Associated genes (1):
- gipc1 (GIPC PDZ domain containing family, member 1): implicated via orthology, IEA based on GIPC1 (Hsa)
